Organism: Sus scrofa
Source: Gene Ontology annotations
Aspect: cellular component
Evidence codes: IEA electronic annotation

Genes annotated directly (1):
- CAT: part of, IEA

GO term: catalase complex
A protein-containing complex that is capable of catalase activity.
Identifier: GO:0062151
Parent terms: is a oxidoreductase complex
